nuclear speck
Dictyostelium discoideum, Gene Ontology annotations

A discrete extra-nucleolar subnuclear domain, 20-50 in number, in which splicing factors are seen to be localized by immunofluorescence microscopy.

Identifier: GO:0016607
Synonyms: nuclear speckle; nuclear speckles; splicing speckle
Parent terms: is a nuclear ribonucleoprotein granule
Aspect: cellular component
Evidence codes: IBA biological aspect of ancestor; IEA electronic annotation; ISS sequence or structural similarity

Genes annotated directly (4):
- DDB_G0290275 (hypothetical protein): is active in, IBA
- DDB_G0293924 (hypothetical protein): is active in, IBA
- prpf4B (DYRK family protein kinase): located in, ISS
- u2af2 (RNA recognition motif-containing protein RRM): is active in, IBA

Genes annotated directly: located in, IEA (4):
- DDB_G0269832 (hypothetical protein)
- DDB_G0276855 (hypothetical protein)
- pho2A (protein phosphatase 2A catalytic subunit)
- prpf8 (Mov34/MPN/PAD-1 domain-containing protein)

Genes annotated directly: located in, ISS; IEA (5):
thoc7, DDB_G0278819, helB1, smu1, DDB_G0283719
